PMC10389832__F4
Homo sapiens, Harmonizome dataset PFOCR Pathway Figure Associations 2024

CGAS-STING in Age-Related Diseases from Mechanisms to Therapies (Pathway Figure Optical Character Recognition, )

Study: PMC10389832
Link: https://pfocr.wikipathways.org/figures/PMC10389832__F4.html
Set type: pathway
Association: protein-pathway associations extracted from figures in published literature
Measurement: association by literature curation

Genes (7):
ENPP1, IRF3, JAK2, MUS81, PARP1, STAT3, TREX1
